# Decreased FOXP3-expressing T cell count

Organism: Homo sapiens
Source: Human Phenotype Ontology gene annotations

The number of T cells in peripheral blood that express FOXP3-expressing is below the lower limit of normal. This finding is determined by flow cytometry.

Genes with this phenotype in their diseases (1):
- FOXP3 (forkhead box P3): immune dysregulation-polyendocrinopathy-enteropathy-X-linked syndrome (OMIM:304790)

Identifier: HP:6000473
Parent terms: is a Abnormal T cell morphology
